NUCLEAR MEMBRANE
Homo sapiens, Enrichr library COMPARTMENTS Curated 2025

Set type: proteins located in a subcellular compartment
Resource: https://compartments.jensenlab.org/Search

Genes (235):
AAAS, ABL1, ACKR2, ADRA1A, ADRA1B, AEN, AHCTF1, AK9, AKAP6, AKIRIN1, ALOX5, ALOX5AP, ANKRD17, ANXA4, APEH, ARL6IP6, ATP11B, ATP1B4, ATP5MF, BCL2, BRIP1, BUB1B-PAK6, CASC3, CBX3, CCND2,
CDH5, CDK4, CEMIP, CENPF, CENPV, CEP128, CEP131, CLCA2, CLMN, CNEP1R1, CPNE1, CREB3L4, CTDNEP1, CUEDC2, DCTN5, DHCR7, DHX37, DISP3, DMPK, DNAJB12, DNAJB2, DNAJC2, DPY19L2, DTL, DTX2,
DUSP2, DUX4, EMD, ENO1, EPC1, EPHA3, FAM209A, FAM209B, FZR1, GAPDH, GATA6, GCH1, GCHFR, GHRHR, GLE1, GRK5, GTF3C3, GTPBP4, GUCY2D, GUCY2F, HABP4, HACD3, HOXA7, IFI27, INPP4A,
IPO5, ITGB4, ITPR3, ITPRIP, JPT1, KASH5, KLHDC2, KLK6, KPNA2, KPNA4, KPNB1, LBR, LEMD2, LEMD3, LMNA, LMNB1, LMNB2, LPIN1, LRIF1, LRPPRC, LTC4S, LYPLA1, MACO1, MAD2L1BP, MAJIN,
MATR3, MCM3AP, MINDY3, MINDY4, MLXIPL, MPL, MRGPRF, MRPS14, MRPS23, MX1, MYO6, MYOF, MYORG, NDC1, NLRP10, NR4A1, NRM, NRXN1, NSMF, NUDT9, NUP107, NUP133, NUP153, NUP155, NUP205,
NUP35, NUP50, NUP62, NUP93, NUP98, NUTF2, OSBPL3, OSBPL6, OSBPL7, PCM1, PHF11, PHF20, PHF8, PKN1, PLPP6, PLRG1, PML, POM121, POM121C, POMZP3, PRICKLE1, PRNP, PSEN1, PSEN2, PTGS2,
PUM2, RANBP2, RANGAP1, RAP1GAP2, RB1CC1, RBMX2, RCC1, REPIN1, RETSAT, RNF123, RNF6, RTEL1, SCAI, SCRN1, SDCBP, SENP1, SEPHS1, SH3BGRL2, SH3D19, SIRT1, SLC16A3, SLC30A1, SLC75A1, SMAD1, SMAD3,
SMOX, SMPD4, SPAST, SPATA46, SPNS1, SULT1E1, SUMO1, SUN1, SUN2, SUN5, SURF4, SYNE1, SYNE2, SYNE3, SYNE4, TAF3, TBC1D20, TENT4A, TEPSIN, TERB1, TERB2, THAP7, TM7SF2, TMC6, TMC8,
TMEM120B, TMEM147, TMEM168, TMEM18, TMEM201, TMEM38A, TMEM38B, TMEM43, TMEM53, TMEM97, TMPO, TMX4, TNKS, TNRC18, TOR1A, TOR1AIP1, TOR1AIP2, TPR, TRIM27, TXLNG, TXNL4A, UGT2B28, UNC50, UTP18, WDR3,
WTAP, XPO1, YEATS4, ZBED1, ZBTB1, ZC3HC1, ZNF224, ZNF354C, ZNF383, ZNF547
